# protein insertion into mitochondrial inner membrane

Organism: Canis lupus familiaris
Source: Gene Ontology annotations
Aspect: biological process
Evidence codes: IBA biological aspect of ancestor; IEA electronic annotation

The processes mediating the insertion of proteins into the mitochondrial inner membrane. Mitochondrial inner membrane proteins can get inserted from the cytosol, by crossing the outer membrane and being guided by an inner membrane translocase complex into their final destination in the inner membrane. Some proteins present in the intermembrane space can get inserted into the inner mitochondrial membrane. Finally, some proteins are inserted into the inner membrane from the matrix side of the membrane.

Genes annotated directly (1):
- TIMM22 (translocase of inner mitochondrial membrane 22): involved in, IEA; IBA

Genes annotated directly: involved in, IEA (5):
- TIMM10B (translocase of inner mitochondrial membrane 10B)
- TIMM9 (translocase of inner mitochondrial membrane 9)
- LMNB2 (lamin B2)
- AGK (acylglycerol kinase)
- NDUFA13 (NADH:ubiquinone oxidoreductase subunit A13)

Genes annotated directly: involved in, IBA; IEA (5):
- TOMM70 (translocase of outer mitochondrial membrane 70)
- TIMM29 (translocase of inner mitochondrial membrane 29)
- A0A8I3SCM9
- ROMO1 (reactive oxygen species modulator 1)
- TIMM10 (translocase of inner mitochondrial membrane 10)

Identifier: GO:0045039
Synonyms: mitochondrial inner membrane protein import; protein import into mitochondrial inner membrane; protein transport into mitochondrial inner membrane
Parent terms: is a inner mitochondrial membrane organization; is a mitochondrial protein import pathway
